Epispadias
Homo sapiens, Rat Genome Database disease ontology annotations

A birth defect due to malformation of the URETHRA in which the urethral opening is above its normal location. In the male, the malformed urethra generally opens on the top or the side of the PENIS, but the urethra can also be open the entire length of the penis. In the female, the malformed urethral opening is often between the CLITORIS and the labia, or in the ABDOMEN.

Identifier: DOID:9000336
Synonyms: Epispadia
Parent terms: is a urethral disease; is a Urogenital Abnormalities
Child terms with annotated genes: bladder exstrophy-epispadias-cloacal exstrophy complex (28)
Evidence codes: IAGP association of genotype and phenotype

Genes annotated directly (1):
- RYBP (RING1 and YY1 binding protein): IAGP from ClinVar PMID:25741868

Further genes annotated to more specific terms (28):
- BMP10 (bone morphogenetic protein 10)
- CELSR3 (cadherin EGF LAG seven-pass G-type receptor 3)
- EGFL6 (EGF like domain multiple 6)
- EIF6 (eukaryotic translation initiation factor 6)
- EPHA1 (EPH receptor A1)
- FZD5 (frizzled class receptor 5)
- INTS2 (integrator complex subunit 2)
- ISL1 (ISL LIM homeobox 1)
- KDM5B (lysine demethylase 5B)
- KMT5B (lysine methyltransferase 5B)
- LMO7 (LIM domain 7)
- LRP10 (LDL receptor related protein 10)
- LZTR1 (leucine zipper like post translational regulator 1)
- PRAMEF2 (PRAME family member 2)
- RAB23 (RAB23, member RAS oncogene family)
- RPL4 (ribosomal protein L4)
- SPINT3 (serine peptidase inhibitor, Kunitz type 3)
- TCHHL1 (trichohyalin like 1)
- TCP11L1 (t-complex 11 like 1)
- TMEM120B (transmembrane protein 120B)
- TP63 (tumor protein p63)
- TPSD1 (tryptase delta 1)
- WDR81 (WD repeat domain 81)
- WIZ (WIZ zinc finger)
- WNT10A (Wnt family member 10A)
- WNT11 (Wnt family member 11)
- WNT6 (Wnt family member 6)
- WNT7A (Wnt family member 7A)
